hypomyelinating leukodystrophy 5
Homo sapiens, Alliance of Genome Resources disease annotations

A hypomyelinating leukodystrophy characterized by autosomal recessive inheritance of congenital cataract, progressive neurologic impairment, and diffuse myelin deficiency that has material basis in homozygous mutation in the FAM126A gene on chromosome 7p15.

Identifier: DOID:0060793
Synonyms: HLD5; HYCC1-RELATED CONDITION; hypomyelination and congenital cataract; hypomyelination and congenital cataract: HCC; hypomyelination-congenital cataract syndrome
Parent terms: is a autosomal recessive disease; is a hypomyelinating leukodystrophy; is a cataract
Evidence codes: IAGP association of genotype and phenotype; IEA electronic annotation

Associated genes (2):
- HYCC1 (hyccin PI4KA lipid kinase complex subunit 1): implicated via orthology, IEA based on Hyccin (Dme) | implicated, IAGP
- HYCC2 (hyccin PI4KA lipid kinase complex subunit 2): implicated via orthology, IEA based on Hyccin (Dme)
